First myocardial infarction
Homo sapiens, Enrichr library DisGeNET

Set type: genes associated with a disease
Resource: https://www.disgenet.org

Genes (13):
- CYP2C19 (cytochrome P450 family 2 subfamily C member 19)
- CARD8 (caspase recruitment domain family member 8)
- NOS3 (nitric oxide synthase 3)
- IL1RN (interleukin 1 receptor antagonist)
- CPB2 (carboxypeptidase B2)
- VWF (von Willebrand factor)
- PLAT (plasminogen activator, tissue type)
- LDLR (low density lipoprotein receptor)
- PON2 (paraoxonase 2)
- PON1 (paraoxonase 1)
- CST3 (cystatin C)
- F5 (coagulation factor V)
- F2 (coagulation factor II, thrombin)
